Gene set: PMC4841768-elife-10647-supp1.xlsx-TableS3 Peps Targeted coIPs-Peptides Used For Target MS Analysis Of SOX2 Interactors SOX2
Species: Homo sapiens
Database: Enrichr library Rummagene transcription factors
Study: PMC4841768
Set type: gene sets mined from supplementary tables of open-access papers
Resource: https://rummagene.com/

Genes (12):
- PRMT1 (protein arginine methyltransferase 1)
- MORF4L2 (mortality factor 4 like 2)
- GATAD2A (GATA zinc finger domain containing 2A)
- DNMT1 (DNA methyltransferase 1)
- MTA3 (metastasis associated 1 family member 3)
- SIN3A (SIN3 transcription regulator family member A)
- HDAC2 (histone deacetylase 2)
- SOX2 (SRY-box transcription factor 2)
- MTA2 (metastasis associated 1 family member 2)
- HDAC1 (histone deacetylase 1)
- MBD3 (methyl-CpG binding domain protein 3)
- GATAD2B (GATA zinc finger domain containing 2B)
